tyrosine 3-monooxygenase activity
Bos taurus, Gene Ontology annotations

Catalysis of the reaction: L-tyrosine + tetrahydrobiopterin + O2 = 3,4-dihydroxy-L-phenylalanine + 4-alpha-hydroxytetrahydrobiopterin + H2O.

Identifier: GO:0004511
Synonyms: tyrosine 3-hydroxylase activity; tyrosine hydroxylase activity
Parent terms: is a oxidoreductase activity, acting on paired donors, with incorporation or reduction of molecular oxygen, reduced pteridine as one donor, and incorporation of one atom of oxygen
Aspect: molecular function
Evidence codes: IBA biological aspect of ancestor; IEA electronic annotation; ISS sequence or structural similarity

Genes annotated directly (1):
- TH (tyrosine hydroxylase): enables, IEA; ISS; IBA
